# phosphoglucomutase activity

Organism: Arabidopsis thaliana
Source: Gene Ontology annotations
Aspect: molecular function
Evidence codes: IBA biological aspect of ancestor; IDA direct assay; IEA electronic annotation; ISS sequence or structural similarity

Catalysis of the reaction: alpha-D-glucose 1-phosphate = alpha-D-glucose 6-phosphate.

Genes annotated directly (5):
- PGM: enables, IDA PMID:10759515; IEA; IBA; ISS PMID:10954083
- PGM2 (Phosphoglucomutase/phosphomannomutase family protein): enables, IDA PMID:20959421; IEA; ISS; IBA
- AT5G17530 (phosphoglucosamine mutase family protein): enables, IEA
- AT1G70820 (phosphoglucomutase, putative / glucose phosphomutase): enables, IEA
- PGM3 (Phosphoglucomutase/phosphomannomutase family protein): enables, IDA PMID:20959421; IEA; ISS; IBA

Identifier: GO:0004614
Parent terms: is a intramolecular phosphotransferase activity
